Organism: Homo sapiens
Source: Enrichr library ARCHS4 IDG Coexp
Set type: genes whose expression correlates most with the named gene across public RNA-seq samples
Resource: http://amp.pharm.mssm.edu/archs4

Genes (299):
ADAM22, ADCY1, ADGRB2, AGAP2, AJAP1, AK5, AKAP6, AKT3, AL365181.1, ANK2, ANKRD24, ANKS1B, APBA1, APC, ARHGDIG, ARHGEF4, ARHGEF9, ARNT2, ASTN1, ATP1A3, ATP1B1, ATP2B2, ATP2B3, ATP9A, ATRNL1,
B3GAT1, BSN, C11orf87, C1QL3, CA11, CABP1, CACNB4, CACNG8, CADM2, CADM3, CALM1, CALM3, CAMK1D, CAMK2A, CAMK2B, CAMK2N1, CAMKK1, CASKIN1, CBLN4, CCDC85A, CCK, CDK5R1, CDK5R2, CDKL5, CELF3,
CHD5, CHL1, CHN1, CHRM1, CLIP3, CNKSR2, CNTN1, CPNE6, CREG2, CSMD1, CSMD3, CTNND2, CTXN3, CYP46A1, DCLK1, DDN, DGCR5, DGKB, DIRAS1, DIRAS2, DLG2, DLG4, DLGAP1, DLGAP2, DLGAP3,
DNAJC6, DNM1, DOC2A, DOCK3, DOK6, DPP6, DRP2, ENC1, FAIM2, FAM131A, FAM163B, FAXC, FREM3, FRMPD4, FRRS1L, GABBR1, GABBR2, GABRA1, GABRA4, GABRA5, GABRB3, GABRG2, GALNT17, GLRA3, GNAO1,
GRIA2, GRIA3, GRIN1, GRIN2A, GRIN2B, GRM5, HCN1, HECW1, HPCA, HPCAL4, HS6ST3, HSPA12A, HTR2A, HTR5A, IDS, INSYN1, ITPKA, JPH3, JPH4, KALRN, KCNA1, KCNA2, KCNB1, KCNC2, KCNH1,
KCNH3, KCNJ4, KCNJ9, KCNMA1, KCNQ2, KCNQ3, KCNS1, KCNS2, KCNT1, KCNV1, KCTD16, KIAA0513, KIAA1549L, KIF1A, KIF3A, KIF3C, KIF5A, KSR2, LINGO1, LONRF2, LRTM2, LYNX1, MAP1A, MAP2, MAP3K13,
MAP3K9, MAPK8IP2, MAPT, MAS1, MAST1, MGAT5B, MPPED1, MRTFB, MYO5A, MYT1L, NALCN, NAP1L2, NAPB, NCDN, NCS1, NDRG4, NECAB1, NFASC, NGEF, NLK, NMNAT2, NPTXR, NRGN, NRXN3, NSG2,
NSRP1P1, NTRK3, NUDT3, NYAP1, OLFM1, OPCML, OTUD7A, PACSIN1, PCDHA4, PCDHGC5, PCLO, PDE2A, PDZD4, PEX5L, PGBD5, PGM2L1, PHACTR3, PHF24, PHYHIP, PITPNM3, PLCB1, PLPPR4, PNMA2, PNMA8A, PNMA8B,
PPP2R2B, PPP2R2C, PRKCB, PRKCE, PRKCG, PSD, PSD3, PTPRN2, R3HDM1, RAB3A, RAB3C, RAB6B, RAPGEF4, RASGRF1, RASGRF2, RBFOX1, RBFOX3, RGS7, RGS7BP, RIMBP2, RIMS3, RPH3A, RUNDC3A, SAMD12, SCAMP5,
SCN1A, SCN2A, SCN2B, SCN3B, SCN8A, SEC14L5, SEPTIN3, SEPTIN5, SERPINI1, SGIP1, SHANK1, SHC3, SLC12A5, SLC17A7, SLC1A2, SLC24A2, SLC30A3, SLC4A10, SLC60A1, SLC6A17, SLC6A7, SLC7A14, SLC8A2, SLITRK1, SMIM10L2A,
SMIM43, SNAP25, SNAP91, SNPH, SORCS3, SPRN, SRCIN1, ST8SIA3, ST8SIA5, STX1A, STX1B, STXBP1, STXBP5L, SULT4A1, SV2A, SV2B, SVOP, SYN1, SYN2, SYNGR1, SYNJ1, SYP, SYT1, SYT11, SYT16,
SYT7, TCEAL6, THRB, TMEM130, TMEM132D, TMEM151B, TMEM178B, TMEM59L, TMOD2, TPPP, TSPAN7, TTBK1, TTLL7, TYRO3, UNC13A, UNC5A, UNC80, VAMP2, VSNL1, VXN, YWHAG, YWHAH, ZNF365, ZNF483

Gene list: GPR26 IDG GPCR ARCHS4 coexpression
